Organism: Homo sapiens
Source: ChEA3 tissue library, other lower GI
Content: genes co-expressed with the factor in samples of this tissue

Co-expressed genes (300):
SMIM26, CD27, TEN1, CHMP4A, TUBA1C, RCL1, NINJ2, RPL23AP53, ZDHHC4, RITA1, ALDH3B1, AK1, NOL12, SRA1, PIGBOS1, ATG101, BANP, SLC68A1, SERGEF, SPNS1, RPS4XP16, WASHC2FP, OGFOD2, RP11-111F5.5, POLDIP2,
EIF2B2, RP11-727A23.1, SYNJ2BP-COX16, OR2U1P, CTD-3088G3.8, FAM86FP, CKS1B, PLA2G15, FDPS, RP11-368M16.7, ZNF705A, MRPL46, VMA12, INHCAP, AF213884.1, RAB40AL, SPAAR, OR51F4P, RP11-529I21.2, BPHL, DDN, ABHD16A, CHRM1, SERPINA15P, GFER,
R3HDML, ACBD6, MS4A15, ARMH4, OVCA2, SPDYE18, LA16C-60G3.6, RBM4B, CH17-13I23.3, RP11-212P7.1, RP4-803A2.2, IGHEP1, PA2G4P4, LY6L, AC023908.1, AC005779.2, RP11-343C2.9, RP3-370M22.8, AC027682.1, ZC3H10, CLDN34, AC243587.1, HMGN2P5, RP11-505K9.4, ACSM5,
FADD, RP13-210D15.4, RP11-294C11.1, OR5BA1P, RP11-260N14.1, E2F4, RP5-937E21.8, HLA-J, ENPP7P3, RPL23AP87, CYP4F25P, PFN1P9, HNRNPCP2, OR8B1P, HEXA, RP11-536C10.20, RP11-72I2.1, ENPP7P1, OR10Y1P, AC092573.2, HSFY2, MISFA, IGHVII-44-2, RBMY2TP, LA16C-306E5.2,
TRGV5, XX-FW81066F1.2, IDSP1, RP11-955H22.2, GS1-600G8.4, PPP1R2P1, AC025263.3, FAM74A3, CEACAM20, IGHE, NIPA2P1, ANTXRLP1, HMGN2P47, RBMY2EP, MC1R, TMEM247, MOXD2P, PMM2, SLC25A24P1, RP11-474N8.9, RP11-15B24.3, RP11-157L3.6, RP11-123K3.4, ANTXRL, VENTXP6,
ENPP7P7, RP4-614O4.11, RP11-12A20.11, TRGV1, RP5-1059H15.1, AC096579.13, TRBV27, UBE2L3, CTD-2134P3.2, RP11-508N22.9, RP11-440I14.4, OR5BR1P, RP11-586K12.13, PFN1P3, KRT89P, FADS2B, CPLX3, ALPP, FAM187B2P, BMS1P7, RP11-690I21.3, FAM25A, AKR1C8, RP11-697N18.3, PDZK1P1,
GPR79P, TRBV11-1, RP1-172N19.1, API5P2, CH17-478G19.2, NAA60, TRGV3, TMEM191B, GS1-259H13.13, LMO7DN, CYP4A26P, RP11-741G21.1, NBPF5P, HMGN2P20, ATXN3L, AC007228.8, PAGE5, SLC25A24P2, RP11-84A14.6, HCG22, RP11-481L19.3, RBMY2BP, PPP2R2D, ST3GAL1P1, RP11-141C7.5,
RP11-34H11.3, SULT1A3, RP11-454P7.3, BMS1P21, CYP4F23P, RP11-23J9.6, C6orf47, PFN1P4, AC114737.3, RP11-1223D19.2, RP11-403I13.9, RP1-81D8.6, TRGV4, ACYP2, AP005242.1, MT1CP, GCSHP3, RP11-481L19.2, SLC6A21P, C5orf67, RP11-495P10.9, RP11-69H7.2, BP-2171C21.2, RP13-210D15.9, OR4B2P,
CTXN2, OR5BT1P, GLUD1P6, NME2P1, PTMAP4, LILRP2, MED8, MYH1, RP11-345F18.1, NBPF6, RP5-875O13.6, NBPF4, LRRC77P, RP11-403I13.4, PDE4DIPP4, PFN1P8, FAM182B, RP11-58C22.1, CTC-295J13.3, CTC-479C5.6, RP11-404P21.9, RP3-465N24.5, CALCB, RP11-403P17.5, DEFB109B,
FAM25G, LBX2, LRRC37A11P, AL365273.1, CCDC179, LMAN1L, CTD-2547E10.6, TRGV2, FBXW10B, MRPS6P2, PCBP2P1, AC010642.2, PFN1P6, RP11-214K3.25, KRTAP5-2, C20orf204, PKD1L3, NBPF7P, GOLGA8M, AC130709.1, AC090958.5, RPL7P60, RP11-77K12.5, SNX18P26, RPL23AP1,
RP11-382B18.5, RP11-23J9.3, RP11-64D22.5, AC073464.7, HAUS5, IDI2, RP11-146D12.6, RP11-327I22.3, UBE2L2, SPTLC1P1, RP11-433C9.3, OR5BK1P, IMPA1P1, TRBV11-3, RP11-885B4.2, OR2A42, BMS1P3, PFN1P10, ZBTB45P1, HMGN2P27, MYADML2, IL9R, SIGLEC22P, AC093724.2, FAM238A,
RPL23AP51, RP11-193F5.4, IFNWP19, MICE, HNRNPA1P62, FBP2, RP11-100G15.12, SMIM2, RP1-283E3.4, RP1-37E16.12, RP11-6B6.3, AGAP13P, RP11-402G3.5, AC055876.1, IL36RN, PARP4P3, KRT8P46, NBPF22P, FAM86KP, FAM238B, HMGN2P28, RPS6KB2, RP11-392E22.5, AL450992.6, CCDC196

Transcription factor: CENPBD1 (CENPB DNA-binding domain containing 1, pseudogene)
